abnormal activated sperm motility
Mus musculus, Mouse Genome Informatics, Mammalian Phenotype annotations of single-gene genotypes

any anomaly in the type of sperm mobility that is observed in freshly ejaculated sperm and is thought to help propel the sperm through the female reproductive tract to the oviduct; normally, the flagellum of an activated sperm generates a symmetrical, lower amplitude waveform that drives the sperm in a relatively straight line

Identifier: MP:0009279
Parent terms: is a abnormal sperm motility
Child terms with annotated genes: decreased activated sperm motility (9)

Genes whose perturbation gives this phenotype (1):
- Catsperq (catsper channel auxiliary subunit theta): Tmem249<em1Osb>/Tmem249<em1Osb> PMID:36993167

Further genes annotated to more specific terms (9):
Agtpbp1 Akap4 Ano5 Cabyr Fsip2 Garin1b Pla2g3 Spag9 Tssk4
